Organism: Homo sapiens
Source: Harmonizome dataset SynGO Synaptic Gene Annotations
Set type: biological term
Association: gene-biological terms associations from curated gene annotations
Measurement: association by literature curation

Genes (13):
CTNNB1, DBN1, GNAO1, GNB5, HIP1, KCTD12, KCTD16, NAPEPLD, NRGN, NTRK2, RGS7, SNAP91, SYT1

Gene list: postsynaptic membrane
A specialized area of membrane facing the presynaptic membrane on the tip of the nerve ending and separated from it by a minute cleft (the synaptic cleft). Neurotransmitters across the synaptic cleft and transmit the signal to the postsynaptic membrane. (Gene Ontology, GO_0045211)
